Organism: Homo sapiens
Source: Enrichr library Enrichr Users Contributed Lists 2020
Set type: gene lists contributed by users
Resource: https://maayanlab.cloud/Enrichr

Genes (92):
AMY1A AMY1B AMY1C AMY2A AMY2B APAF1 APOBEC1 AREG ARHGAP17 ARHGEF12 ASAP1 C2 CASP8 CCR9 CD274 CEL CELA2A CELA2B CELA3A CELA3B CPA2 CPB1 CTRL DBP DERL3
DUOX2 DUOXA2 ETNK1 GADD45B GCH1 GLIPR1 GNB5 GP2 GSDMD GZMA GZMB GZMH HBEGF HIF1A HLF HPS5 HSPA12A ID1 IL18 IRF4 ITGAE LAT2 LAX1 MKNK1 MUC13
NFKBIZ NOS2 NOSTRIN NUDT5 OTOP3 PDX1 PER2 PFKFB3 PIK3CG PITPNM1 PLA2G1B PLA2G5 PNLIP PNLIPRP1 PRDM1 PRSS1 PRSS2 PRSS3 PRSS3P2 PSMB8 PTPN22 RHOF S100A14 SIRAL1 SLAMF7
SLC25A22 SOCS3 SP110 SP140 SP140L SYT12 TAOK3 TIFA TIGIT TNFRSF17 TRIM15 TRIM40 UPP1 USP2 XBP1 ZBP1 ZC3H12A

Set: pdc si and co genes
